Organism: Mus musculus
Source: DoRothEA, low-confidence levels D and E
Confidence scale: A (highest, curated) to E (lowest, predicted from motifs or co-expression)

Confidence D, negative mode of regulation (11):
- Myb (Myb proto-oncogene, transcription factor)
- Rap1a (Rap1a member of RAS oncogene family)
- Ilk (integrin linked kinase)
- Cdh2 (cadherin 2)
- Nf1 (neurofibromin 1)
- Runx2 (runt related transcription factor 2)
- Erbb3 (erb-b2 receptor tyrosine kinase 3)
- Rbl2 (RB transcriptional corepressor like 2)
- Pfdn4 (prefoldin 4)
- F2r (coagulation factor II thrombin receptor)
- Srpx (sushi-repeat-containing protein)

Confidence D, positive mode of regulation (13):
- Atm (ataxia telangiectasia mutated)
- Cd44 (CD44 antigen)
- Cdh1 (cadherin 1)
- Ctps1 (cytidine 5'-triphosphate synthase 1)
- Dkk1 (dickkopf WNT signaling pathway inhibitor 1)
- Fn1 (fibronectin 1)
- Fos (Fos proto-oncogene, AP-1 transcription factor subunit)
- Gdf15 (growth differentiation factor 15)
- Icam1 (intercellular adhesion molecule 1)
- Itgb1 (integrin beta 1 (fibronectin receptor beta))
- Mmp2 (matrix metallopeptidase 2)
- Nr2f1 (nuclear receptor subfamily 2, group F, member 1)
- Postn (periostin, osteoblast specific factor)

Transcription factor: Twist2 (twist basic helix-loop-helix transcription factor 2)
